transcription factor binding
Gallus gallus, Gene Ontology annotations

Binding to a transcription factor, a protein required to initiate or regulate transcription.

Identifier: GO:0008134
Synonyms: TF binding
Parent terms: is a protein binding
Child terms with annotated genes: transcription coregulator binding (76); general transcription initiation factor binding (29); DNA-binding transcription factor binding (301)
Aspect: molecular function
Further genes annotated only to more specific terms: 359
Evidence codes: IPI physical interaction; TAS traceable author statement

Genes annotated directly (3):
- FABP7 (fatty acid binding protein 7): enables, TAS PMID:10090146
- PDLIM7 (PDZ and LIM domain 7): enables, IPI with TBX4 PMID:15302601; IPI with TBX5 PMID:15302601
- UBE2I (ubiquitin conjugating enzyme E2 I): enables, IPI with SOX9 PMID:23382206
